Relations of Homo sapiens PEX1 in curated interaction databases, through Pathway Commons

PEX1 interacts with ACTC1 (BioGRID) [PMID 30890647]; AKAP1 (BioGRID) [PMID 34079125]; ANAPC11 (IntAct) [PMID 32814053]; ANXA8 (IntAct) [PMID 32814053]; ARFGAP3 (IntAct) [PMID 32814053]; BAG2 (BioGRID) [PMID 33961781]; BATF (IntAct) [PMID 32814053]; BRD1 (BioGRID) [PMID 31753913]; C6orf141 (BioGRID) [PMID 33961781]; CCT8L2 (BioGRID) [PMID 33961781]; CDRT15P3 (BioGRID) [PMID 33961781]; CHCHD4 (BioGRID) [PMID 33961781]; CHRM3 (BioGRID) [PMID 33961781]; CIAO2A (BioGRID) [PMID 33961781]; CIB2 (BioGRID) [PMID 33961781]; CLEC16A (BioGRID) [PMID 36538041]; COPS3 (IntAct) [PMID 32814053]; CUL3 (BioGRID) [PMID 35563538]; D2HGDH (BioGRID) [PMID 33961781]; DCAF8 (IntAct) [PMID 32814053]; DDOST (BioGRID) [PMID 35271311]; DHFR (BioGRID) [PMID 33961781]; DKKL1 (IntAct/BioGRID) [PMID 28514442, 33961781]; DPYSL5 (IntAct) [PMID 32814053]; DTWD2 (BioGRID) [PMID 26186194].
PEX1 interacts with DUSP16 (BioGRID) [PMID 33961781]; EEF1AKMT2 (BioGRID) [PMID 33961781]; EEF1AKMT3 (BioGRID) [PMID 33961781]; EGLN3 (BioGRID) [PMID 26972000]; EIF5B (IntAct) [PMID 32814053]; EPS8L1 (IntAct) [PMID 32814053]; EXD2 (BioGRID) [PMID 32877691]; EXOSC2 (IntAct/BioGRID) [PMID 26496610]; FAM174A (IntAct/BioGRID) [PMID 28514442, 33961781]; FAS (IntAct/BioGRID) [PMID 26186194, 28514442, 33961781]; FBXW11 (BioGRID) [PMID 25515538]; FIS1 (BioGRID) [PMID 32877691]; GALNT6 (IntAct) [PMID 32814053]; GNA13 (BioGRID) [PMID 33961781]; GPR45 (BioGRID) [PMID 33961781]; GZMH (BioGRID) [PMID 33961781]; H3C1 (IntAct) [PMID 32814053]; H3C10 (IntAct) [PMID 32814053]; H3C11 (IntAct) [PMID 32814053]; H3C12 (IntAct) [PMID 32814053]; H3C2 (IntAct) [PMID 32814053]; H3C3 (IntAct) [PMID 32814053]; H3C4 (IntAct) [PMID 32814053]; H3C6 (IntAct) [PMID 32814053]; H3C7 (IntAct) [PMID 32814053].
PEX1 interacts with H3C8 (IntAct) [PMID 32814053]; HAX1 (BioGRID) [PMID 32877691]; HERC2 (BioGRID) [PMID 25476789]; HPSE2 (BioGRID) [PMID 33961781]; ICAM1 (IntAct/BioGRID) [PMID 28514442, 33961781]; IFT20 (IntAct) [PMID 32814053]; IMMP2L (IntAct) [PMID 31617661]; INF2 (BioGRID) [PMID 33961781]; ING4 (IntAct) [PMID 32814053]; ISM2 (BioGRID) [PMID 33961781]; KBTBD4 (IntAct) [PMID 32814053]; KIF14 (BioGRID) [PMID 31586073]; KLF3 (IntAct) [PMID 32814053]; KRT222 (IntAct) [PMID 32814053]; LARP7 (BioGRID) [PMID 29845934]; LHX8 (IntAct) [PMID 32814053]; LMBR1L (BioGRID) [PMID 31073040]; LNX1 (BioGRID) [PMID 29121065]; MARCHF5 (BioGRID) [PMID 32877691]; MAX (BIND) [PMID 12808131]; MBIP (IntAct) [PMID 32814053]; MFAP4 (BioGRID) [PMID 33961781]; MGARP (BioGRID) [PMID 33961781]; MNDA (IntAct) [PMID 32814053]; MSH5 (IntAct) [PMID 32814053].
PEX1 interacts with MTCH1 (BioGRID) [PMID 32877691]; MYL11 (IntAct) [PMID 32814053]; NAA11 (BioGRID) [PMID 33961781]; NPAS1 (BioGRID) [PMID 33961781]; NPRL2 (BioGRID) [PMID 33961781]; OCIAD1 (BioGRID) [PMID 32877691]; OSTM1 (BioGRID) [PMID 33961781]; OTULINL (BioGRID) [PMID 31056421]; PEX14 (IntAct/BioGRID) [PMID 21525035, 34079125]; PEX26 (IntAct/BioGRID) [PMID 12717447, 16257970]; PEX3 (BioGRID) [PMID 34079125]; PEX5 (BioGRID) [PMID 30375424, 36184612]; PEX6 (IntAct/BioGRID/HPRD) [PMID 9588209, 9671729, 12717447]; PIAS1 (IntAct) [PMID 32814053]; PLEKHA4 (BioGRID) [PMID 31091453]; PLEKHG7 (BioGRID) [PMID 33961781]; PLPPR1 (IntAct) [PMID 32814053]; PPP2R1A (BioGRID) [PMID 23443559]; PRKAA1 (BioGRID) [PMID 36736316]; PRKAA2 (BioGRID) [PMID 36736316]; PRKAB1 (BioGRID) [PMID 33961781]; PTPN1 (BioGRID) [PMID 32877691]; PUS7 (BioGRID) [PMID 33961781]; PXMP2 (BioGRID) [PMID 34079125]; RAB7A (BioGRID) [PMID 34432599].
PEX1 interacts with RELA (BioGRID) [PMID 25331947]; RHOT2 (BioGRID) [PMID 32877691]; RHPN1 (IntAct) [PMID 32814053]; RMDN3 (BioGRID) [PMID 32877691]; RPS27A (BioGRID) [PMID 35271311]; RYBP (IntAct) [PMID 32814053]; SEMA4C (IntAct) [PMID 32814053]; SEMA4G (IntAct) [PMID 32814053]; SENP3 (BioGRID) [PMID 33961781]; SERINC3 (IntAct) [PMID 32814053]; SKIC8 (IntAct) [PMID 32814053]; SLC35A1 (HPRD) [PMID 12717447]; SMC1A (IntAct/BioGRID) [PMID 26496610]; SNX21 (BioGRID) [PMID 33961781]; SPATA8 (IntAct) [PMID 32814053]; SSR2 (BioGRID) [PMID 33961781]; STOML2 (IntAct) [PMID 32814053]; SYNE3 (BioGRID) [PMID 34079125]; TBC1D22A (IntAct) [PMID 32814053]; TCEAL4 (IntAct) [PMID 32814053]; THBS3 (BioGRID) [PMID 26186194]; TNNI3 (IntAct) [PMID 32814053]; TRIM66 (BioGRID) [PMID 31753913]; TSPYL6 (BioGRID) [PMID 33961781]; UBA52 (BioGRID) [PMID 35271311].
PEX1 interacts with UBB (BioGRID) [PMID 35271311]; UBC (BioGRID) [PMID 35271311]; UBQLN2 (BioGRID) [PMID 33277362]; UBXN6 (BioGRID) [PMID 33961781]; VCP (BioGRID) [PMID 29599191]; VDAC2 (IntAct) [PMID 32814053]; WWP2 (IntAct) [PMID 32814053]; ZCRB1 (IntAct) [PMID 32814053]; ZNF180 (IntAct) [PMID 32814053]; ZNF366 (IntAct) [PMID 32814053].
PEX1 is in a complex with PEX26 (CORUM) [PMID 12717447]; PEX6 (CORUM) [PMID 12717447].